microRNA set: regulation of store-operated calcium entry
Species: Homo sapiens
Database: miEAA, miRPathDB GO Biological process mature

microRNAs (1):
hsa-miR-1231
